Aplasia of the right hemidiaphragm
Homo sapiens, Human Phenotype Ontology gene annotations

Congenital absence of the right-sided diaphragm.

Identifier: HP:0032592
Synonyms: Right diaphragmatic hernia
Parent terms: is a Congenital diaphragmatic hernia; is a Abnormal right hemidiaphragm morphology

Genes with this phenotype in their diseases (2):
- CDC42BPB (CDC42 binding protein kinase beta): Chilton-Okur-Chung neurodevelopmental syndrome (OMIM:619841, 1/14)
- WT1 (WT1 transcription factor): Meacham Winn Culler Syndrome (OMIM:608978, 4/13)
